Organism: Homo sapiens
Source: Harmonizome
Sets of proteins targeted by drugs by data aggregation

NELADALKIB: ALK
DAU 6285: HTR4
VINDESINE: TUBB1, ABCB1, TUBB
DINOTERB: AR
ESTRAMUSTINE PHOSPHATE: AR
MK-0893: GCGR, GIPR, ADCYAP1R1
XYLOMETAZOLINE: ADRA2C, ADRA2B, ADRA2A, CYP2D6
BETA-NAPHTHOFLAVONE: CYP1B1, AHR, PAX8
  An extended flavonoid resulting from the formal fusion of a benzene ring with the f side of flavone. (Chemical Entities of Biological Interest Ontology, CHEBI_77013)
NSC 157449: CXCR2
POLY IC: CCL17, FCGR3B, CYP2B6, FCGR3A, CYP1A2
BO1: ABL1
MRS928: ADORA3, ADORA2A
NELIVAPTAN: AVPR1B, OXTR, AVPR2, AVPR1A, AR
TINLORAFENIB: RAF1, BRAF
TRABODENOSON: ADORA1
MRS8247: ADORA3
NITROFEN: NFE2L2, AR
  An organic molecular entity that has formula C12H7Cl2NO3. (Chemical Entities of Biological Interest Ontology, CHEBI_7590)
VASOPRESSIN TANNATE: AVPR1B, AVPR2, AVPR1A
HJC0152: EML4, ALK
TECADENOSON: SLC29A2, SLC29A1, ADORA1
CANRENONE: NR3C2, NFE2L2, AR
MORPHINE GLUCURONIDE: ABCC3, OPN4
CIPARGAMIN: ADORA3, KCNH2
PALMATINE CHLORIDE HYDRATE: AR
INIPARIB: BRCA2, PARP1
MULTIDRUG RESISTANCE MODULATOR: CSF2, BCL2
OCTOCRYLENE: AR
PYRIPROXYFEN: NFE2L2, AR
ORM-10921: ADRA2C
GLYCYRRHIZIC ACID: HSD11B1, SLCO1B3, SLCO1B1, AR

Collection: DGIdb Drug Targets 2026
